# nuclear polyadenylation-dependent rRNA catabolic process

Organism: Mus musculus
Source: Gene Ontology annotations
Aspect: biological process
Evidence codes: IBA biological aspect of ancestor; IEA electronic annotation; ISO sequence orthology

The chemical reactions and pathways occurring in the nucleus and resulting in the breakdown of a ribosomal RNA (rRNA) molecule, including RNA fragments released as part of processing the primary transcript into multiple mature rRNA species, initiated by the enzymatic addition of a sequence of adenylyl residues (polyadenylation) at the 3' end the target rRNA.

Genes annotated directly (2):
- Exosc9 (exosome component 9): involved in, IBA; IEA; ISO
- Exosc10 (exosome component 10): involved in, IBA; IEA; ISO

Genes annotated directly: involved in, IBA (5):
Zcchc7, Exosc8, Exosc7, Exosc2, Exosc3

Identifier: GO:0071035
Parent terms: is a nuclear RNA surveillance
